detection of calcium ion
Macaca mulatta, Gene Ontology annotations

The series of events in which a calcium ion stimulus is received by a cell and converted into a molecular signal.

Identifier: GO:0005513
Synonyms: Ca2+ ion detection; calcium ion detection; calcium ion sensing; detection of Ca2+ ion
Parent terms: is a detection of chemical stimulus; is a response to calcium ion
Aspect: biological process
Evidence codes: IBA biological aspect of ancestor; IEA electronic annotation

Genes annotated directly (6):
- CALML3 (calmodulin like 3): involved in, IBA
- CASR (calcium sensing receptor): involved in, IBA; IEA
- KCNMB1 (potassium calcium-activated channel subfamily M regulatory beta subunit 1): involved in, IEA; IBA
- KCNMB2 (potassium calcium-activated channel subfamily M regulatory beta subunit 2): involved in, IBA; IEA
- KCNMB3 (potassium calcium-activated channel subfamily M regulatory beta subunit 3): involved in, IEA; IBA
- KCNMB4 (potassium calcium-activated channel subfamily M regulatory beta subunit 4): involved in, IBA; IEA

Genes annotated directly: involved in, IEA (4):
CALM1, CALM2, CALM3, RYR2
